recipient
Homo sapiens, Harmonizome dataset GeneRIF Biological Term Annotations

Set type: biological term
Association: gene-biological term associations from literature-supported statements describing functions of genes
Measurement: association by literature curation

Genes (75):
ABCB1 APOL1 ATP7B C3 CCDC28A CCR5 CD40 CD40LG CD46 CFI CTLA4 CX3CR1 CXCL10 CXCR4 CYP1A2 CYP2C19 CYP3A5 DDX3Y EGFR EP300 F10 FAS FCGR3A FCN2 GSTT1
HLA-A HLA-B HLA-C HLA-G HMGA2 HMOX1 HSPA4 ICAM1 IFNG IFNL3 IL10 IL15 IL17A IL1A IL1B IL1RN IL23R IL4 IL6 KIR2DL1 KIR2DS2 KIR2DS4 LTA MASP2 MBL2
MMP2 MTOR NOD2 NOS3 NUP98 OLR1 PNPLA3 PTEN RHD RIGI SERPINE1 SOD1 SPRED1 TBX21 TGFA TGFB1 TLR4 TLR5 TNF TNFRSF1B TNFRSF8 VASH1 VDR VEGFA WNT5A
